# CCNYL2

Organism: Homo sapiens
Source: miEAA, NPInter precursor

microRNAs (4):
- hsa-mir-181d
- hsa-mir-107
- hsa-mir-150
- hsa-mir-181c
